# decreased susceptibility to graft versus host disease

Organism: Mus musculus
Source: Mouse Genome Informatics, Mammalian Phenotype annotations of single-gene genotypes

less likelihood of developing clinical symptoms of anorexia, diarrhea, loss of hair, leukopenia, thrombocytopenia, growth retardation, and eventual death brought about by the a graft versus host reaction, which is an immunological attack mounted by a graft against the host because of tissue incompatibility when immunologically competent cells are transplanted to an immunologically incompetent host

Genes whose perturbation gives this phenotype (6):
- Nfatc1 (nuclear factor of activated T cells, cytoplasmic, calcineurin dependent 1): Nfatc1<tm1.1Fbs>/Nfatc1<tm1.1Fbs> PMID:32986812
- Lrba (LPS-responsive beige-like anchor): Lrba<Gt(OST69142)Lex>/Lrba<Gt(OST69142)Lex> PMID:27824136
- Mertk (MER proto-oncogene tyrosine kinase): Mertk<tm1Gkm>/Mertk<tm1Gkm> PMID:18490777
- Tnfrsf8 (tumor necrosis factor receptor superfamily, member 8): Tnfrsf8<tm1Mak>/Tnfrsf8<tm1Mak> PMID:15322151
- Tnfsf8 (tumor necrosis factor (ligand) superfamily, member 8): Tnfsf8<tm1Pod>/Tnfsf8<tm1Pod> PMID:15322151
- Inpp5d (inositol polyphosphate-5-phosphatase D): Inpp5d<tm1.1Wgk>/Inpp5d<tm1.1Wgk> PMID:11896280

Identifier: MP:0005673
Synonyms: decreased susceptibility to graft vs host disease; decreased susceptibility to GVHD; increased resistance to graft versus host disease; increased resistance to graft vs host disease; increased resistance to GVHD; reduced susceptibility to graft versus host disease
Parent terms: is a abnormal response to transplant
